# Nijmegen breakage syndrome

Organism: Danio rerio
Source: Alliance of Genome Resources disease annotations
Evidence codes: IEA electronic annotation

A syndrome characterized by chromosomal instability, microcephaly, growth retardation, immunodeficiency, cellular hypersensitivity to X-rays, and predisposition to cancer that has material basis in homozygous or compound heterozygous mutation in NBN on chromosome 8q21.3.

Associated genes (1):
- nbn (nibrin): implicated via orthology, IEA based on NBN (Hsa), Nbn (Mmu)

Identifier: DOID:7400
Synonyms: ataxia-telangiectasia variant 1; ataxia-telangiectasia variant V1; At-V1; autosomal recessive nonsyndromal microcephaly with normal intelligence; Berlin Breakage Syndrome; Immunodeficiency, Microcephaly, And Chromosomal Instability
Parent terms: is a autosomal recessive disease; is a syndrome; is a DNA Repair-Deficiency Disorders
